Cell type: CD4+ T cell, Periodontium
Species: Homo sapiens
Database: CellMarker 2.0
Cell Ontology: CL:0000624
Papers: Single-cell RNA landscape of the osteoimmunology microenvironment in periodontitis. Theranostics 2022 (PMID 35154475)
Tissue: Periodontium
Condition: normal

Marker genes (1):
- CD4 (CD4 molecule): experiment (PMID 35154475)
